Set: PMC11194209__F1
Species: Homo sapiens
Database: Harmonizome dataset PFOCR Pathway Figure Associations 2024
Description: Major abnormal signaling pathways in TNBC (Pathway Figure Optical Character Recognition, )
Study: PMC11194209
Link: https://pfocr.wikipathways.org/figures/PMC11194209__F1.html
Set type: pathway
Association: protein-pathway associations extracted from figures in published literature
Measurement: association by literature curation

Genes (12):
APC, EGF, LRP6, PTEN, SHE, LRP5, EGFR, MTOR, GRB2, NOTCH4, FZD7, NOTCH1
